Gene set: FM3A_cell
Species: Homo sapiens
Database: Enrichr library Jensen TISSUES
Set type: genes or proteins expressed in a tissue or cell type
Resource: http://tissues.jensenlab.org/

Genes (10):
- TMEM132D (transmembrane protein 132D)
- DHPS (deoxyhypusine synthase)
- LIG1 (DNA ligase 1)
- UBA1 (ubiquitin like modifier activating enzyme 1)
- LMNB1 (lamin B1)
- LDB3 (LIM domain binding 3)
- PKD2 (polycystin 2, transient receptor potential cation channel)
- EIF5A (eukaryotic translation initiation factor 5A)
- ERI2 (ERI1 exoribonuclease family member 2)
- ORC6 (origin recognition complex subunit 6)
